Organism: Caenorhabditis elegans
Source: WormEnrichr library GO Cellular Component 2018
Set type: genes annotated to a Gene Ontology cellular component

Genes (9):
prx-14, acl-7, prx-1, maoc-1, prx-5, prx-13, hmgr-1, prx-6, C32D5.11

Set: peroxisomal membrane (GO:0005778)
